Organism: Homo sapiens
Source: miEAA, NPInter precursor

microRNAs (1):
hsa-mir-320a

microRNA set: CRHR1-IT1
